Nance-Horan syndrome
Homo sapiens, Orphanet rare diseases and associated genes

A rare X-linked dominant multiple congenital anomalies/dysmorphic syndrome characterized by congenital cataracts with microcornea, dental anomalies, and facial dysmorphism.

Identifier: ORPHA:627
Parent terms: is a Malformation syndrome with odontal and/or periodontal component; is a Multiple congenital anomalies/dysmorphic syndrome-intellectual disability; is a Genetic multiple congenital anomalies/dysmorphic syndrome-intellectual disability; is a Dentocutaneous disease with cataract; is a Genetic malformation syndrome with odontal and/or periodontal component

Associated genes (1):
- NHS (NHS actin remodeling regulator): disease-causing germline mutation(s), PMID:20332100
